ZNF280D (zinc finger protein 280D)
Homo sapiens, ChEA3 tissue library, liver

Content: genes co-expressed with the factor in samples of this tissue

Co-expressed genes (300):
RP11-1023L17.1, ATOSA, ADAM32, BMS1P1, ZNF493, ZC3H6, ZNF37A, PUS7L, CCDC125, EFCAB3, ZNF141, POLR1HASP, GADL1, DYNAP, ZNF471, CACNB2, OLA1P3, CCDC30, CYB5R4, CAPS2, C12orf60, CTD-2554C21.2, GANC, ZNF736, EPC1,
TIGD1, ZNF519, CFAP69, ZNF562, RP5-1063M23.3, CLN5, POU5F2, POLK, ZNF33A, HYCC2, MLLT10, RP11-551L14.4, KANSL1L, RP11-226E21.4, SULT1C5P, GLB1L3, IGFL4, C2orf92, RP11-484L7.2, UNC80, EFHC1, MAGI2, SETMAR, RP11-453N18.1, RGPD3,
TTC34, HELB, PFN1P2, ITGA9, ERVW-1, LRRC74B, TPRG1, CYP46A1, HNRNPA1P68, B4GALNT2, DDHD1, CCDC122, RP11-646I6.3, ADAMTSL3, LRP2BP, KIAA2012, KRIT1, AC008072.1, USP8, ZNF891, INTU, FGF13, APOL4, CNTLN, NBPF9,
NPAP1, INSL6, SPEF2, UHRF2P1, SCG3, CCDC91, GTF2IP12, KATNAL2, ZNF780B, SHPRH, CFAP92, ZNF37BP, GALR1, NHLRC2, ANKRD20A19P, ABCA9, INO80D, REDIC1, RP11-157K17.5, RP11-33B1.1, AKR1C8, ZNF670-ZNF695, WDR7, ZSCAN30, MPV17L,
HLA-DPB2, N4BP2L2, SLC8A1, SLC22A25, ZNF674, DCDC1, CHRM5, SOX5, ZC3H11D, MTO1, RPSAP6, HMBOX1, SPATA6L, AKR1C5P, CYB5R5, ZNF19, PEX1, ALG10B, RP11-9J18.1, ZNF529, NAIP, RP11-504P24.3, KIF27, ZRANB1, STK33,
LHFPL5, RRN3P1, ZNF717, ZNF675, DTWD1, FAM228B, RPL18P10, RAB11FIP1P1, FAM149B1, FAM221A, CTD-2104P17.1, EPPIN, ZNF429, FBXO15, USP49, ERCC6L2, AL023806.1, ABCA6, ABCC9, CFAP44, PIK3C3, CTD-2026D20.3, RP11-64D22.1, RP4-631H13.6, USF3,
CHP2, KCNB1, TAF1, ATXN7, LRIG2, ZNF442, TTC7B, STX17, KCNJ6, CATSPER2, XRN1, PHC3, RPL7P52, CREBRF, ZNF345, NSUN6, PGGT1B, RP11-815J4.6, ZNF254, LCORL, MEF2C, FBXO24, CCDC148, CREB1, CALR4P,
CLLU1, USP6NL, BCLAF3, KIF6, MGAT4C, ZBTB20, RP5-1021I20.4, TAC4, RC3H1, DIAPH2, CCDC169, PIK3C2G, LCLAT1, SEPTIN7P2, RASGEF1B, ZNF383, CARINH, RORA, KLHL8, GTF2IP7, CTD-3105H18.18, NTRK3, AC024560.3, SCAND2P, HTRA4,
LDLRAD4, MON2, TMEM182, RP11-74M13.4, DNM1P51, TET2, HEATR4, CCDC144A, HLA-L, GARNL3, PLCZ1, LRRC37A2, LDB2, RP1-76C18.1, FRK, ANKRD18DP, DMXL2, CSPG4P12, FRY, GABPB2, BRWD1, TIAM1, FILIP1, WDR89, AC156455.2,
LDHAL6CP, RRN3P3, RP11-849H4.2, TMEM161B, FPGT-TNNI3K, LYST, DPYD, CARF, SLCO1A2, AMD1P4, XKR4, ZNF480, FOXN3, ZNF844, TBC1D32, DIP2C-AS1, ANKEF1, RP11-153M7.3, ALPK1, SMARCA2, SLC71A3P, IGSF5, ANKRD20A3P, ADCY10P1, ITPR2,
LMLN, ZBTB37, CC2D2B, PLGLB1, SHC4, PTEN, TAT, PPP1R12B, CCDC144BP, SCIMP, NOPCHAP1, CHMP1B2P, RP11-58E21.1, NAALADL2, BMS1P2, LINC01347, RP11-455G16.1, LINC00680, KRT18P31, PDP2, LRRC7, RP11-687F6.4, NFX1, AGO3, MYLK3,
CTD-2311M21.2, MTHFD1P1, ACOT11, RP11-749H20.3, KYNU, LONP2, EPB41L5, PHB1P12, ASPA, XX-CR54.1, TPTEP1, FAM47E, SPDYE1, DET1, STK3, RP11-668G10.2, VWA8, NUDT3, RP11-252A24.2, PRDM2, HNRNPA1P54, PIAS2, ZMAT1, CTD-2265D6.2, BRD10
